Organism: Homo sapiens
Source: Harmonizome dataset Kinase Library Serine Threonine Kinome Atlas
Set type: kinase
Association: substrate-kinase associations from high-thorughput phosphoproteomics data
Measurement: protein phosphorylation by PSPA

Genes (100):
TJP2, RIMBP2, TERT, ZDHHC5, ZDHHC8, FIP1L1, KHNYN, CROCC, AKAP13, FBRSL1, GLCCI1, MICALL2, PPP1R18, IQCC, TJP3, RBM4, LBR, ACIN1, EP300, MACF1, YLPM1, GFAP, SLBP, PROB1, RBM14,
RBBP6, PPME1, CEP135, CASKIN2, HIVEP2, PALLD, PRPF38B, TRIOBP, NKAP, DUSP9, ZC3HAV1, EXOC3L2, CENPA, CUL9, CRTC1, BOP1, SRSF4, SRSF1, SRSF3, SRSF2, CDK5RAP2, MICAL3, PITPNM2, MPRIP, NOM1,
OIP5, PHF6, SLAIN2, PRM2, UHRF1, CDT1, SYN1, RGS14, ZC3H13, APC, SRRM1, CHERP, DST, CHKB, GAS2L1, CLINT1, NCOA5, PGR, KIFC2, RBM23, DROSHA, CARHSP1, ZFP91, PHF3, SRRM2,
ARHGAP22, CLASP2, CLASP1, NOLC1, BTBD10, MAST1, MAST3, MAST4, MTCL1, SPEN, ZBTB37, CT83, KIF1C, EI24, SPTBN1, SIPA1L3, PRP4K, BAG3, KANK3, LOC113230, TBC1D2B, KCNH2, RBM8A, MMP14, CIT

Gene list: SRPK3
SRSF protein kinase 3. This gene encodes a protein kinase similar to a protein kinase which is specific for the SR (serine/arginine-rich domain) family of splicing factors. A highly similar protein has been shown to play a role in muscle development in mice. Multiple transcript variants encoding different isoforms have been found for this gene. [provided by RefSeq, Dec 2009] (NCBI Entrez Gene Database, 26576)
